# regulation of regulatory ncRNA processing

Organism: Danio rerio
Source: Gene Ontology annotations
Aspect: biological process
Evidence codes: IBA biological aspect of ancestor

Any process that modulates the frequency, rate or extent of regulatory non-coding RNA processing.

Genes annotated directly (2):
- prkra (protein kinase, interferon-inducible double stranded RNA dependent activator): involved in, IBA
- tarbp2 (TAR (HIV) RNA binding protein 2): involved in, IBA

Further genes annotated to more specific terms (1):
bcdin3d

Identifier: GO:0070920
Synonyms: regulation of gene silencing by RNA, production of guide RNA; regulation of gene silencing by RNA, production of small RNA
Parent terms: is a regulation of gene silencing by regulatory ncRNA; is a regulation of primary metabolic process
Regulates: regulates regulatory ncRNA processing
Child terms with annotated genes: regulation of siRNA processing (1); regulation of miRNA processing (2)
